Organism: Homo sapiens
Source: Enrichr library Rummagene kinases
Set type: gene sets mined from supplementary tables of open-access papers
Resource: https://rummagene.com/

Genes (36):
RBP2, SIK1, SERPINE1, RUNX1, CTNNAL1, RAF1, CDKN2A, SENP2, SFN, CKB, RSL1D1, PTTG2, RBX1, CDKN1B, RPS6KA6, CSNK1A1, CEBPB, RNASEL, PSMD14, SENP7, RAD21, PTTG1, PTTG3P, CAVIN1, CDK4,
RB1, SENP1, CENPA, CDKN2B, CDKN1A, SIN3B, CDKN2AIP, RUVBL2, CPEB1, CHEK1, CDKN1C

Gene set: PMC9240351-Table1.DOCX-0-CDK6 CDK6
Study: PMC9240351
